Organism: Homo sapiens
Source: DisGeNET, all sources
Class: Finding

Score 0.1 to 0.3 (11):
CDC6 COL2A1 EXTL3 KIF22 MATN3 TRAPPC2 PLOD3 CHST3 ADAMTSL2 IFT140 SMARCAL1

Disease: Hypoplasia of the capital femoral epiphysis
UMLS: C1839254
